# retinitis pigmentosa 72

Organism: Homo sapiens
Source: Rat Genome Database disease ontology annotations
Evidence codes: IAGP association of genotype and phenotype

A retinitis pigmentosa that has material basis in mutation in the ZNF408 gene on chromosome 11p11.

Genes annotated directly (1):
- ZNF408 (zinc finger protein 408): IAGP from OMIM; IAGP from ClinVar PMID:25741868

Identifier: DOID:0110395
Synonyms: RP72
Parent terms: is a autosomal recessive disease; is a retinitis pigmentosa
